# Selective Immunoglobulin A Deficiency

Organism: Homo sapiens
Source: Enrichr library GeDiPNet 2023
Set type: genes associated with a disease
Resource: http://gedipnet.bicnirrh.res.in/

Genes (12):
- IKZF3 (IKAROS family zinc finger 3)
- CLEC16A (C-type lectin domain containing 16A)
- PTPN2 (protein tyrosine phosphatase non-receptor type 2)
- IFIH1 (interferon induced with helicase C domain 1)
- CD86 (CD86 molecule)
- HLA-DQA1 (major histocompatibility complex, class II, DQ alpha 1)
- TNFRSF13B (TNF receptor superfamily member 13B)
- FCRL3 (Fc receptor like 3)
- AHI1 (Abelson helper integration site 1)
- EGR2 (early growth response 2)
- LINC01991 (long independently transcribed non-coding RNA 1991)
- GATA3 (GATA binding protein 3)
